Organism: Homo sapiens
Source: ScType database
Tissue: Heart

Expressed markers (15):
CST6 RP11-89M22.3 ITLN1 RAET1E MKRN9P LRRN4 PRG4 NPHS1 CTD-3012A18.1 UPK1B KLK11 EPGN KRT7 SPRR2F GSDMA

Cell type: Epicardial fat cells, Heart
